Phenotype: diencephalon hyperplasia
Species: Mus musculus
Database: Mouse Genome Informatics, Mammalian Phenotype annotations of single-gene genotypes
Description: increase in the number of normal cells in normal arrangement in the diencephalon, typically resulting in increased size
Identifier: MP:0000831
Synonyms: betweenbrain hyperplasia; hyperplastic diencephalon; thalamencephalon hyperplasia
Parent terms: is a abnormal diencephalon morphology

Genes whose perturbation gives this phenotype (2):
- Intu (inturned planar cell polarity protein): Intu<tm1.2Aliu>/Intu<tm1.2Aliu> PMID:20067783
- Apaf1 (apoptotic peptidase activating factor 1): Apaf1<Gt(IRESBetageo)XIX18Pgr>/Apaf1<Gt(IRESBetageo)XIX18Pgr> PMID:9753320
